Euthymia
Homo sapiens, DisGeNET, all sources

UMLS: C0948853
Class: Mental or Behavioral Dysfunction

Score below 0.1, mostly text-mined (10):
- BDNF (brain derived neurotrophic factor)
- BCL2 (BCL2 apoptosis regulator)
- CXCL10 (C-X-C motif chemokine ligand 10)
- CXCL9 (C-X-C motif chemokine ligand 9)
- MMP2 (matrix metallopeptidase 2)
- MMP9 (matrix metallopeptidase 9)
- NTF3 (neurotrophin 3)
- TNF (tumor necrosis factor)
- ADIPOQ (adiponectin, C1Q and collagen domain containing)
- ATF7IP (activating transcription factor 7 interacting protein)
